GO term: chromosomal region
Species: Bos taurus
Database: Gene Ontology annotations
Description: Any subdivision of a chromosome along its length.
Identifier: GO:0098687
Synonyms: chromosome region
Parent terms: is a cellular anatomical structure; part of chromosome
Child terms with annotated genes: chromosome, centromeric region (178); chromosome, telomeric region (86); chromosome, centromeric core domain (7)
Aspect: cellular component
Evidence codes: IEA electronic annotation

Genes annotated directly (1):
- SMC6 (structural maintenance of chromosomes 6): located in, IEA

Further genes annotated to more specific terms (256):
LOC781224, TNKS2, TERB2, POT1, KIF18A, UVRAG, PAFAH1B1, KIF2C, ZNF512, CEBPB, LRIF1, AURKA, ERCC4, EME2, ZBTB48, CENPE, NSL1, MRE11, MIS18A, CHMP5, RAD51, CENPB, NUP98, NUP133, CHEK1,
THOC2, PPP2CA, CENPS, FEN1, RNF8, NUF2, CDK11, PKHD1, AURKB, PSEN2, CHMP1B, SUV39H2, GAR1, CTC1, LOC132343308, TPR, DYNC1LI1, SMC4, CHD4, SKP1, TERF2, SPAG5, DHX36, LOC613345, NSMCE2,
HSF1, SPC25, NOAZFP, CENPQ, KDM4A, ZWILCH, MEIKIN, STAG2, ZW10, KDM1A, INCENP, SYCP2, DCLRE1B, TOX4, SIRT6, MEAF6, PPP2R1A, CENPO, REC8, MTBP, RASSF2, CENPN, CENPI, TNKS, KAT8,
CDC20, XRCC5, SUV39H1, A0A3Q1MGF7, POLR2B, THOC3, RBBP4, H3-4, MACROH2A1, A0A3Q1LMY1, LOC101904477, SGO1, SNAI1, TINF2, NCAPD3, TERF1, NUP37, WAPL, SGO2, SS18L1, CENPH, KAT7, CBX3, DMC1, CDT1,
LOC100141128, KAT2B, RTEL1, SKA2, ZNF524, PLK1, NEK2, PLK5, LRWD1, THOC6, BUB1, CENPK, TEX14, RAD17, H3-5, CHMP4C, DAXX, DSCC1, A0A3Q1MFW6, ERCC1, ZNF827, TP53BP1, NSMCE4A, KMT5C, LUZP1,
MIS18BP1, A0ABI0P0X3, STAG1, BAZ1B, TERT, NCAPG, SPDL1, NDC80, SLX4, CHMP6, ZNF618, TOP2A, DNMT3A, PRP4K, CHEK2, WRN, ACD, TFIP11, SPC24, HDAC2, PPP1CA, FBXO28, SIN3A, SMG6, KNL1,
BIRC5, LOC782601, WRAP53, STAG3, NUP107, BRCA2, SKA1, TEP1, MAD1L1, DYNLL1, SYCP3, SUGT1, ATRX, SIRT1, CENPX, HMBOX1, ORC1, PML, ERCC6L, DSN1, THOC5, SYCP2L, A0A3Q1MUD5, A0A3Q1LMR9, PPP1R12A,
A0A3Q1M588, H2BC11, PGRMC1, FMR1, ORC2, LOC780876, KAT5, HAT1, NBN, NGDN, H3-3D, CKAP5, CHMP3, GPATCH11, TEN1, NDE1, KDM4B, PMF1, RAD51D, ANAPC16, SEH1L, NSMCE1, POLD1, STN1, DNA2,
PIF1, OIP5, TERF2IP, MUS81, RIF1, UHRF2, EID3, CENPA, CBX1, RECQL4, CENPT, RAD50, HELLS, NDEL1, PPP2CB, TERB1, CENPF, BAZ1A, ERCC6L2, LOC101906134, CENPL, CENPC, FLYWCH1, KASH5, SMC5,
G2E3, ZNF276, RAD21, H3-3A, KNTC1, TTK, SPOUT1, LOC524768, ZWINT, CENPU, SUN2, BUB1B, ZBTB10, CHMP4A, SMC1A, SMC3, NUP43, KNSTRN, BUB3, CENPV, SMC1B, XPO1, A0AAA9S2K6, SMARCA5, SKA3,
CENPP, A0A3Q1LTV2, HJURP, SETX, MIS12, BLM
